Organism: Mus musculus
Source: TISSUES (Jensen lab), knowledge channel; confidence from 1 to 5
Aspect: BrendaTissueOBO

Genes annotated directly: confidence 4, UniProtKB-RC (49):
- Alox15 (arachidonate 15-lipoxygenase)
- Apip (APAF1 interacting protein)
- Ccl4 (C-C motif chemokine ligand 4)
- Cd14 (CD14 antigen)
- Cd36 (CD36 molecule)
- Cd63 (CD63 antigen)
- Cd9 (CD9 antigen)
- Cdk7 (cyclin dependent kinase 7)
- Cebpg (CCAAT/enhancer binding protein gamma)
- Cep250 (centrosomal protein 250)
- Cfp (complement factor properdin)
- Chil3 (chitinase-like 3)
- Cox7a2l (cytochrome c oxidase subunit 7A2 like)
- Cyba (cytochrome b-245, alpha polypeptide)
- Eno1 (enolase 1, alpha non-neuron)
- Eno1b (enolase 1B, retrotransposed)
- Fcgr2b (Fc receptor, IgG, low affinity IIb)
- Hbegf (heparin-binding EGF-like growth factor)
- Hck (Hck proto-oncogene, Src family tyrosine kinase)
- Ifi211 (interferon activated gene 211)
- Ikbke (inhibitor of kappaB kinase epsilon)
- Lpl (lipoprotein lipase)
- Luc7l3 (LUC7-like 3 (S. cerevisiae))
- Lypla1 (lysophospholipase 1)
- Man2b1 (mannosidase 2, alpha B1)
- Marcks (myristoylated alanine rich protein kinase C substrate)
- Mmp12 (matrix metallopeptidase 12)
- Myadm (myeloid-associated differentiation marker)
- Ncf1 (neutrophil cytosolic factor 1)
- Nos2 (nitric oxide synthase 2, inducible)
- Nsa2 (NSA2 ribosome biogenesis homolog)
- Nudc (nudC nuclear distribution protein)
- Plaur (plasminogen activator, urokinase receptor)
- Ppia (peptidylprolyl isomerase A)
- Rhoc (ras homolog family member C)
- Rpl26 (ribosomal protein L26)
- Rtcb (RNA 2',3'-cyclic phosphate and 5'-OH ligase)
- Samhd1 (SAM domain and HD domain, 1)
- Spp1 (secreted phosphoprotein 1)
- Sptan1 (spectrin alpha, non-erythrocytic 1)
- Tgm2 (transglutaminase 2, C polypeptide)
- Tlr1 (toll-like receptor 1)
- Tlr2 (toll-like receptor 2)
- Tlr4 (toll-like receptor 4)
- Tlr7 (toll-like receptor 7)
- Tlr9 (toll-like receptor 9)
- Tomm40 (translocase of outer mitochondrial membrane 40)
- Tra2b (transformer 2 beta)
- Trim21 (tripartite motif-containing 21)

Further genes annotated to more specific terms (5):
Dnm1l Wipi1 Ptpre Leprot Fbxw11

Term: macrophage
Relatively long-lived phagocytic cell of mammalian tissues, derived from blood monocyte. Macrophages from different sites have distinctly different properties. Main types are peritoneal and alveolar macrophages, tissue macrophages (histiocytes), Kupffer cells of the liver, and osteoclasts. In response to foreign materials may become stimulated or activated. Macrophages play an important role in killing of some bacteria, protozoa, and tumour cells, release substances that stimulate other cells of the immune system, and are involved in antigen presentation. May further differentiate within chronic inflammatory lesions to epithelioid cells or may fuse to form foreign body giant cells or Langhans giant cells.
Identifier: BTO:0000801
Parent terms: part of immune system
Child terms with annotated genes: osteoclast (6)
